# Singlet-1 iModulon

Organism: Pseudomonas aeruginosa PAO1
Source: iModulonDB, dataset precise364
Method: independent component analysis of an RNA expression compendium
Expression variance explained: 0.12%

Member genes:
- kdpF (PA1632): potassium-transporting ATPase subunit F

Category: Singlet
